Organism: Homo sapiens
Source: Harmonizome dataset DisGeNET Gene-Disease Associations
Set type: disease
Association: gene-disease associations curated from genetic association studies
Measurement: genetic association by data aggregation from genome-wide association and other genetic association studies

Genes (11):
ACTB ACVRL1 CALD1 CD34 CTNNB1 DES PDGFRB RELA SLPI SRF VIM

Gene set: Solitary Myofibromatosis
Link: https://www.disgenet.org/browser/0/1/0/C1368237
